# alternative splicing variant WBPhenotype:0001807

Organism: Caenorhabditis elegans
Source: WormEnrichr library RNAi Phenotypes WormBase 2018
Set type: genes associated with a phenotype

Genes (9):
- uaf-1 (Splicing factor U2AF 65 kDa subunit)
- hrpf-1 (RRM domain-containing protein)
- smn-1 (Tudor domain-containing protein)
- Y82E9BR.2 (pseudo)
- prp-38 (Pre-mRNA-splicing factor 38)
- asd-2 (K Homology domain-containing protein;RNA-binding protein asd-2)
- sfa-1 (Branchpoint-bridging protein)
- mfap-1 (Microfibrillar-associated protein 1)
- uaf-2 (RNA-binding protein;Splicing factor U2AF 35 kDa subunit)
